Gene set: MP_DISORGANIZED_EXTRAEMBRYONIC_TISSUE
Species: Mus musculus
Database: MSigDB 2026.2.Mm, Mammalian Phenotype Ontology
Description: a lack of the regular arrangement of the membranes involved with the embryo's protection and nutrition
Exact source: MP:0002582

Members (33):
- Acvr1b (activin A receptor, type 1B)
- Adamts9 (ADAM metallopeptidase with thrombospondin type 1 motif 9)
- Arc (activity regulated cytoskeletal-associated protein)
- Bmpr2 (bone morphogenetic protein receptor type 2)
- Brca1 (breast cancer 1, early onset)
- Ccdc93 (coiled-coil domain containing 93)
- Cul3 (cullin 3)
- Cul4b (cullin 4B)
- Dab2 (disabled 2, mitogen-responsive phosphoprotein)
- Efl1 (elongation factor like GTPase 1)
- Gins1 (GINS complex subunit 1)
- Hnf1b (HNF1 homeobox B)
- Htt (huntingtin)
- Mapk1 (mitogen-activated protein kinase 1)
- Med28 (mediator complex subunit 28)
- Mrpl41 (mitochondrial ribosomal protein L41)
- Mrps25 (mitochondrial ribosomal protein S25)
- Mtch2 (mitochondrial carrier 2)
- Nanog (Nanog homeobox)
- Nf2 (neurofibromin 2)
- Nup54 (nucleoporin 54)
- Pofut2 (protein O-fucosyltransferase 2)
- Ramac (RNA guanine-7 methyltransferase activating subunit)
- Rps27 (ribosomal protein S27)
- Sepsecs (Sep (O-phosphoserine) tRNA:Sec (selenocysteine) tRNA synthase)
- Skic3 (SKI3 subunit of superkiller complex)
- Smad4 (SMAD family member 4)
- Snrnp40 (small nuclear ribonucleoprotein 40 (U5))
- Tfap2c (transcription factor AP-2, gamma)
- Tln1 (talin 1)
- Tsg101 (tumor susceptibility gene 101)
- Ugcg (UDP-glucose ceramide glucosyltransferase)
- Uqcr10 (ubiquinol-cytochrome c reductase, complex III subunit X)
